Phenotype: vagal ganglion 2
Species: Danio rerio
Database: ZFIN single-gene phenotypes, by affected structure or process
Identifier: ZFA:0001303
Synonyms: gX2; nodose ganglion 2
Parent terms: is a vagal ganglion
Aspect: zebrafish anatomy

Genes whose perturbation gives this phenotype (3):
- sox32 (SRY-box transcription factor 32): (poorly differentiated) w37Tg + MO1-sox32 ZDB-PUB-140220-17
- sox3 (SRY-box transcription factor 3): (decreased distribution) sox3<x52/x52> (AB) ZDB-PUB-180123-4; (decreased amount) sox3<x52/x52> (AB) ZDB-PUB-180123-4; (spatial pattern) sox3<x52/x52> (AB) ZDB-PUB-180123-4
- sox2 (SRY-box transcription factor 2): (decreased distribution) sox2<x50/x50> (AB) ZDB-PUB-180123-4; (decreased amount) sox2<x50/x50> (AB) ZDB-PUB-180123-4
